Organism: Homo sapiens
Source: miEAA, miRPathDB GO Biological process mature

microRNAs (1):
- hsa-miR-34a-5p

microRNA set: positive regulation of apoptotic process involved in morphogenesis
